Gene set: PMC6804710 F1
Species: Homo sapiens
Database: Enrichr library PFOCR Pathways 2023
Study: PMC6804710
Set type: genes read from a pathway figure of a published paper
Resource: https://pfocr.wikipathways.org/

Genes (19):
SIAH1, SMAD4, CER1, SOST, RBX1, SMAD3, DAAM1, NLK, SKP1, APC, ATL2, C2, WNT11, MYC, INVS, RBX1-PS, CUL1, ROCK2, BAMBI
